protooncogene
Homo sapiens, Harmonizome dataset GeneRIF Biological Term Annotations

Set type: biological term
Association: gene-biological term associations from literature-supported statements describing functions of genes
Measurement: association by literature curation

Genes (168):
ETS1, TPD52, SKI, MIR222, PAK1, ELANE, RELA, PELP1, SDHB, MIR155HG, DRD2, IGFBP3, POU5F1, EPHA2, GNAI2, MIR372, TGFB1, GDNF, GAS6, JUN, CCNE1, MAGEA11, CDH1, SRSF2, MIR34A,
AKT1, CREB1, BCL6, CTNNB1, UBE2V1, FOXA1, EIF3I, AGAP2, PTTG1, HSF2, CEP55, CHEK2, IGF2BP1, RBL1, GNA12, FOS, BRAF, RB1, EDN3, TWIST1, ZEB2, EFNA1, YY1, MDM2, NRAS,
TFAP2C, GSK3B, DNMT3B, GAP43, TRIM33, CSF1R, CGA, CLU, SNAI2, HSP90AA1, MAPKAPK2, BCL2A1, SLC5A5, GFI1, GOLM2, HGF, ERBB4, ABL1, HAX1, VHL, SKIL, NFKB1, ELK1, TP53, PTK2,
KLK1, KRAS, PEG10, PTTG1IP, CDK2, CTNND1, DRD3, PTPN11, SREBF1, ZBTB7A, DHRS2, LYPLA2, SDHD, TP73, BCL11A, ERBB2, TCL1A, MYB, PLAUR, SRC, GHET1, AFF3, BAD, CDC73, CD274,
E2F1, TUBB3, MEN1, BCL2, MST1R, CSNK2A1, HCK, BCL3, EEF1A2, PIM1, CBL, KIT, CT45A1, HSPB1, FOSL1, HRAS, PATZ1, ROS1, NEDD4, PIP5K1C, EIF2AK2, FASN, MAF, KMT2A, SP1,
SYK, MYC, EGFR, TLR2, MIR138-2, C5, MIR193B, MET, KITLG, MIR138-1, CDX2, ETS2, PRKCD, YES1, CCDC6, FGF2, CCND1, KAT6A, SH3KBP1, STAT3, ATAD2, CDKN1A, KNG1, C3, BAX,
WNT10B, SOS1, DEK, UBTF, MAPK1, MXD1, PTGS2, PLAU, LYPLA1, RBM3, PML, PTEN, MIR199A1, RET, SMO, CRK, C1orf56, MCF2
